Phenotype: abnormal diencephalon morphology
Species: Mus musculus
Database: Mouse Genome Informatics, Mammalian Phenotype annotations of single-gene genotypes
Description: any structural anomaly of the paired caudal parts of the prosencephalon from which the thalamus, hypothalamus, epithalamus and subthalamus are derived; these regions regulate autonomic, visceral and endocrine function, and process information directed to the cerebral cortex
Identifier: MP:0000830
Synonyms: abnormal betweenbrain morphology; abnormal interbrain morphology; abnormal thalamencephalon morphology
Parent terms: is a abnormal forebrain morphology
Child terms with annotated genes: abnormal pituitary gland morphology (134); abnormal third ventricle morphology (80); diencephalon hyperplasia (2); abnormal thalamus morphology (55); abnormal subthalamus morphology (1); abnormal hypothalamus morphology (42); abnormal epithalamus morphology (19); abnormal globus pallidus morphology (8); abnormal mammillary body morphology (1); diencephalon hypoplasia (1); absent diencephalon (5)

Genes whose perturbation gives this phenotype (35):
- Mecom (MDS1 and EVI1 complex locus): Mecom<tm1Mmor>/Mecom<tm1Mmor> PMID:9256345
- Psen1 (presenilin 1): Psen1<tm1Shn>/Psen1<tm1Shn> PMID:9160754
- Mtor (mechanistic target of rapamycin kinase): Mtor<flat>/Mtor<flat> PMID:10079223
- Tiam1 (T cell lymphoma invasion and metastasis 1): Tiam1<Gt(CSJ260)Byg>/Tiam1<Gt(CSJ260)Byg> PMID:22661025
- Ift88 (intraflagellar transport 88): Ift88<fxo>/Ift88<fxo> PMID:15755804
- Mycbp2 (MYC binding protein 2, E3 ubiquitin protein ligase): Mycbp2<tm1.1Adia>/Mycbp2<tm1.1Adia> PMID:17901218
- Pax6 (paired box 6): Pax6<Sey>/Pax6<Sey> PMID:15917450
- Nkx2-1 (NK2 homeobox 1): Nkx2-1<tm1Shk>/Nkx2-1<tm1Shk> PMID:8557195
- Sox3 (SRY (sex determining region Y)-box 3): Sox3<tm1Rlb>/Sox3<tm1Rlb> PMID:14981518; Sox3<tm1Rlb>/Y PMID:14981518
- Xrcc6 (X-ray repair cross complementing 6): Xrcc6<tm1Fwa>/Xrcc6<tm1Fwa> PMID:10716994
- Pgap1 (post-GPI attachment to proteins 1): Pgap1<oto>/Pgap1<oto> PMID:10529425
- Nog (noggin): Nog<tm1Amc>/Nog<tm1Amc> PMID:17359964
- Patz1 (POZ (BTB) and AT hook containing zinc finger 1): Patz1<tm1Pchi>/Patz1<tm1Pchi> PMID:22886576
- Sim1 (single-minded family bHLH transcription factor 1): Sim1<tm1Fan>/Sim1<tm1Fan> PMID:9784500; Sim1<tm1Fan>/Sim1<+> PMID:9784500
- Smarcc1 (SWI/SNF related BAF chromatin remodeling complex subunit C1): Smarcc1<tm1Rhs>/Smarcc1<+> PMID:11604513
- Aspa (aspartoacylase): Aspa<tm1Mata>/Aspa<tm1Mata> PMID:10894262
- Fuz (fuzzy planar cell polarity protein): Fuz<Gt(OSTGST001398)Lex>/Fuz<Gt(OSTGST001398)Lex> PMID:21935430
- Col2a1 (collagen, type II, alpha 1): Col2a1<tm1.1Ksec>/Col2a1<tm1.1Ksec> PMID:20730911
- Ift172 (intraflagellar transport 172): Ift172<tm1Lmgd>/Ift172<tm1Lmgd> PMID:18930042
- Otx2 (orthodenticle homeobox 2): Otx2<tm3Tlam>/Otx2<tm3Tlam> PMID:17980036
- Mapk8ip3 (mitogen-activated protein kinase 8 interacting protein 3): Mapk8ip3<tm1Plhn>/Mapk8ip3<tm1Plhn> PMID:15572149
- Dbf (doublefoot): Dbf/Dbf<+> PMID:9758139
- Zic3 (zinc finger protein of the cerebellum 3): Zic3<tm1Bca>/Zic3<tm1Bca> PMID:11959836; Zic3<tm1Bca>/Y PMID:11959836; Zic3<tm1Bca>/Zic3<+> PMID:11959836
- Ndst1 (N-deacetylase/N-sulfotransferase (heparan glucosaminyl) 1): Ndst1<tm1.1Grob>/Ndst1<tm1.1Grob> PMID:16020517
- Casp3 (caspase 3): Casp3<tm1Flv>/Casp3<tm1Flv> PMID:8934524
- Plxnb2 (plexin B2): Plxnb2<tm1Rkun>/Plxnb2<tm1Rkun> PMID:17554007
- Otp (orthopedia homeobox): Otp<tm1Tlu>/Otp<tm1Tlu> PMID:11071765
- Zic5 (zinc finger protein of the cerebellum 5): Zic5<tm1Jaru>/Zic5<tm1Jaru> PMID:15136147
- Lig4 (ligase IV, DNA, ATP-dependent): Lig4<tm1Fwa>/Lig4<tm1Fwa> PMID:10716994
- Cit (citron): Cit<tm1Fdc>/Cit<tm1Fdc> PMID:11086988
- Msx1 (msh homeobox 1): Msx1<tm1Bero>/Msx1<tm1Bero> PMID:12874124
- Scube1 (signal peptide, CUB domain, EGF-like 1): Scube1<tm1Rbya>/Scube1<tm1Rbya> PMID:18303018
- Naglu (alpha-N-acetylglucosaminidase (Sanfilippo disease IIIB)): Naglu<tm1Efn>/Naglu<tm1Efn> PMID:10588735
- Pax2 (paired box 2): Pax2<tm1Pgr>/Pax2<tm1Pgr> PMID:8951055
- S1pr1 (sphingosine-1-phosphate receptor 1): S1pr1<tm1Rlp>/S1pr1<tm1Rlp> PMID:16314531

Further genes annotated to more specific terms (264):
Actn4, Adamts3, Adcy1, Agtpbp1, Agtr1a, Agtr2, Aip, am, Anxa1, Ap3b1, Apaf1, Arhgap35, Arl2bp, Arnt2, Arsg, Arx, Atcay, Atg5, Atp11a, Atp1b2, Atrn, Atxn1l, Avp, B2m, B4galt1,
B9d2, Bbip1, Bbs1, Bbs2, Bbs4, Bbs5, Bbs7, Bmp4, Brd2, Brip1, Cacna2d2, Cacnb4, Cacng2, Capza2, Casp9, Ccdc39, Cd247, Cd40lg, Cdk4, Cdkn1b, Cdkn2c, Celsr2, Celsr3, Cep55, Cfap43,
Cga, Chd7, Chrnb2, Chtop, Cirsr, Cmip, Cnbp, Col18a1, Coro1c, Ctnnb1, Cul3, Cul9, Cycs, Cyp11b1, Ddr2, Dhcr7, Dhx35, Disc1, Disp1, Dkk1, Dlg5, Dmd, Dmxl2, Dpcd, Drd2,
Dscam, Duox2, dwt, Dyrk1a, E2f5, Ebf2, Egr1, Elp2, Emx2, Epha4, Esr1, Fezf2, Fgf10, Fgf8, Fgfr2, Fkbp8, Foxb1, Foxc1, Foxg1, Foxo3, Fshr, Fyn, Fzd3, Gal, Gh,
Ghr, Ghrh, Ghrhr, Gli3, Gm2a, Gmnc, Gpr101, Grn, Gsx1, H13, Hap1, Hcar1, Helq, Hes1, Hesx1, Hhat, Hhex, Hmx2, Hmx3, Hsd17b2, Hsd17b3, Hsf1, Hsf2, Htt, hy1,
Igsf1, inad, Insm1, Intu, Ireb2, Irs2, Isl1, Kif6, Kifbp, Kiss1r, Kl, Lats1, Lep, Lhx3, Lhx4, Lrrc4b, Ltap1, Man2b1, Map1b, Mark2, Mbd5, Mboat7, Mcidas, Men1, Mkks,
Morc2a, Mt3, Myh10, Myo9a, Napa, Nbea, Ncoa6, Ncor1, Ndn, Nek1, Neurog2, Nfia, Nfix, Nme7, Nosip, Npas3, Npat, Npc1, Nr5a1, Nrp2, Nsmf, Ophn1, Opn4, Otx1, p23-ST1,
Pax8, Pcdha, Pdzd8, Peg3, Pfdn5, Phf6, Pitx1, Pitx2, Pkd1, Pomc, Pou1f1, Pou3f2, Pou4f1, Prdm2, Prl, Prnp, Prop1, Psph, Ptprs, Rala, Rax, Rb1, Rgsc1033, Rint1, Rnd3,
Rpgrip1l, Rsph9, Scg5, Scrib, Sema3f, Serp1, Setd5, Sh3pxd2a, Shank3, Shh, Shisa2, Six1, Six6, Slc17a6, Slc20a2, Slc25a20, Slc38a8, Slc6a3, Slx4, Smg9, Smpd3, Sod2, Sox2, Spag6l, Ssbp3,
Sspo, Ssr2, Svbp, Sytl4, Tal2, tb, Tbx19, Tcf7l2, Tcof1, Tenm2, Tet1, Thrb, Tle5, Tph2, Tpst2, Tpx2, Traf6, Trappc9, Trh, Trim67, Trp53bp2, Tshr, Tub, Tuba1a, Ubb,
Uchl5, Ucp2, Ulk4, Usp18, Vac14, Vangl2, Vax1, Wdfy3, Wdr11, Wnt4, Wwox, Zdhhc13, Zfp423, Zfp521
